XAGE1B (Homo sapiens): relations recorded in curated interaction databases

XAGE1B interacts with ADGRV1 (IntAct/BioGRID) [PMID 28514442]; BANP (IntAct/BioGRID) [PMID 25416956]; CABIN1 (IntAct/BioGRID) [PMID 28514442]; CELSR1 (IntAct/BioGRID) [PMID 28514442]; CELSR2 (IntAct/BioGRID) [PMID 28514442]; CELSR3 (IntAct/BioGRID) [PMID 28514442]; CHD8 (IntAct/BioGRID) [PMID 28514442]; DCAF1 (IntAct/BioGRID) [PMID 28514442]; DCHS1 (IntAct/BioGRID) [PMID 28514442]; E4F1 (IntAct/BioGRID) [PMID 28514442]; FAT1 (IntAct/BioGRID) [PMID 28514442]; FAT3 (IntAct/BioGRID) [PMID 28514442]; FAT4 (IntAct/BioGRID) [PMID 28514442]; FRAS1 (IntAct/BioGRID) [PMID 28514442]; FREM2 (IntAct/BioGRID) [PMID 28514442]; FZD3 (IntAct/BioGRID) [PMID 28514442]; HIRA (IntAct/BioGRID) [PMID 28514442]; HSPA14 (IntAct/BioGRID) [PMID 28514442]; MAD2L2 (IntAct) [PMID 29656893]; MDM2 (IntAct/BioGRID) [PMID 28514442]; PAXIP1 (BioGRID) [PMID 22990118]; PCDH7 (IntAct/BioGRID) [PMID 28514442]; PCDHGC3 (IntAct/BioGRID) [PMID 28514442]; PLA2G4A (BioGRID) [PMID 18330356]; RYBP (IntAct/BioGRID) [PMID 32296183].
XAGE1B interacts with SETBP1 (IntAct/BioGRID) [PMID 25416956]; SRRM2 (IntAct/BioGRID) [PMID 28514442]; TERF2 (IntAct/BioGRID) [PMID 28514442]; TERF2IP (IntAct/BioGRID) [PMID 28514442]; THAP12 (IntAct/BioGRID) [PMID 28514442]; TRIM55 (BioGRID) [PMID 31391242]; TRIM63 (BioGRID) [PMID 31391242]; TSPYL2 (IntAct/BioGRID) [PMID 32296183]; TUBB3 (IntAct/BioGRID) [PMID 28514442]; UBE2O (IntAct) [PMID 19549727]; WDR45 (IntAct/BioGRID) [PMID 28514442]; YAF2 (IntAct/BioGRID) [PMID 25416956]; YY1 (IntAct/BioGRID) [PMID 32296183]; ZBTB10 (IntAct/BioGRID) [PMID 28514442]; ZBTB33 (IntAct/BioGRID) [PMID 28514442]; ZC3H11A (IntAct/BioGRID) [PMID 28514442]; ZMYM1 (IntAct/BioGRID) [PMID 28514442]; ZNF446 (IntAct/BioGRID) [PMID 28514442]; ZNF496 (IntAct/BioGRID) [PMID 28514442]; ZNF511 (IntAct/BioGRID) [PMID 28514442]; ZNF574 (IntAct/BioGRID) [PMID 28514442]; ZNG1A (IntAct/BioGRID) [PMID 28514442].